# 3-Deoxy-D-glycero-D-galacto-2-nonulosonic acid

Organism: Homo sapiens
Source: Harmonizome dataset HMDB Metabolites of Enzymes
Set type: metabolite
Association: protein-metabolite associations by manual literature curation
Measurement: association by literature curation

Genes (7):
- BLVRB (biliverdin reductase B)
- CMAS (cytidine monophosphate N-acetylneuraminic acid synthetase)
- DLD (dihydrolipoamide dehydrogenase)
- GSR (glutathione-disulfide reductase)
- NOX1 (NADPH oxidase 1)
- PYROXD1 (pyridine nucleotide-disulphide oxidoreductase domain 1)
- TXNRD2 (thioredoxin reductase 2)

Link: http://www.hmdb.ca/metabolites/HMDB00425
